Gene set: mediate
Species: Homo sapiens
Database: Harmonizome dataset GeneRIF Biological Term Annotations
Set type: biological term
Association: gene-biological term associations from literature-supported statements describing functions of genes
Measurement: association by literature curation

Genes (1150):
MYD88, SHPRH, PPP1CB, BCAR1, HTR2C, TGM2, SPDEF, SLC11A2, MIR424, PPP1CA, TMED7, AURKB, ALK, CLU, NR1H3, BAIAP2, BNIP2, S100A10, CCDC120, CNKSR1, PDGFRB, NCR3LG1, CHUK, KRAS, CD163,
EIF2AK4, SLC7A5, RUNX2, PML, BBC3, MMP7, ITGA3, PARK7, CBX5, KISS1R, MEST, ATM, MTOR, LGALS8, GNRH1, BDKRB2, KLRB1, CD81, CAV1, MVP, IGF2, SNRK, MEF2A, TRPV6, CDK4,
MAPK3, DYSF, MMP2, ITGB5, PGR, ID2, CD274, HAMP, CASR, SMAD3, PDX1, RB1, HPSE, INHA, GOPC, MPL, JAM3, FCGR1A, PRTN3, CR1, MIR126, LETM1, ITGB2, HTT, FGF23,
SPPL2A, FBXO4, GRM5, CASP3, SPPL2B, IKBKB, CASP8, NBN, CYP19A1, PLAT, DAB2, FOS, PLK2, HNRNPD, TLR4, CNR1, DLL4, MS4A1, SQSTM1, GP6, TP53BP1, KCNN4, ANKRD1, RCOR1, PTGFR,
PVT1, ARHGEF1, ATF1, HAND1, PDCD6, SLC22A2, RNF2, TBP, GSK3B, RNASEL, NUCLEOLIN, CTLA4, LGR5, SOX2, FCN1, RELA, LUCAT1, CEACAM3, FOXC1, MIRLET7A1, ITGB3, CCNB1, ZNF569, ITGAX, F3,
SIGLEC5, CDA, IFNL1, P2RX7, TOB1, ST6GALNAC2, PRKCI, DNMT3B, FGF2, USP2, PON2, HCAR1, CCL2, TCF3, PRKD1, MIR17HG, SRSF3, CD2AP, VIM, ARHGEF15, RPS6KB1, KPNA1, ANGPTL4, HSF1, AKR1B1,
MYC, CLEC7A, PTPN12, PTK2, ACE, PRLR, CCND1, IKBKG, SPEN, ARF6, GP9, RASSF1, GLDN, PTH1R, MEIS1, C4B, SEPTIN5, ITGB4, GFRA1, FOXO1, TNFRSF11A, PLAGL2, STAT5A, ERBB2, ITGB1,
ITGA6, SOS1, APOBEC3G, GATA1, STIM1, MCMBP, SMOC1, XBP1, PLEKHO1, CDC42, CLEC4M, PPFIA2, OAS1, PPARG, SCN3B, POMC, NFASC, AKT2, RAB32, FOXG1, MAP3K5, ZYX, ZNHIT1, KHDRBS1, APBB1,
TACR2, PXN, CLIP1, THY1, CCL4, ITPR2, MAPT, SHC4, JUN, NOS3, DTNBP1, C1QC, FPR1, F2, PALB2, EPHB2, EGFL7, TNFRSF14, CXCL12, CDH2, CEBPA, STAT1, FXYD2, NKRF, IPMK,
OS9, MDK, CD1A, ITPR1, RARA, GSK3A, RYR2, PTH2R, TGFBR2, CYCS, ADAM10, BAK1, ARHGEF7, PDE4C, TRAF2, TYR, NLRC4, ARNT, NCR3, HDAC2, SCNN1A, BID, SLC47A1, GRM1, ESR1,
PAK4, AGTRAP, CRTC2, STK39, TGFBR3, EFNB2, MAP3K7, MAPK9, USF2, TLR7, IDH1, TOP2A, DDC, MMP1, PLD1, P2RY1, TNFSF18, CXCR4, WNT3A, HNRNPA2B1, NR1I2, CREBBP, BARD1, CITED2, THRB,
TYROBP, YWHAZ, ADCY8, CXCR3, ELAVL1, SLC18A2, ADAP1, IL1A, CEACAM1, HTR4, RPTOR, ANXA1, NAAA, ANXA2, ALDH1A1, HSD11B2, ADCYAP1, PLTP, NELL1, CDK7, INHBA, FGFR1, OPRD1, BMAL1, CDK9,
UPF1, HIF1AN, BPIFA1, MIEF2, ITGAV, ADGRE5, IBSP, STAU1, CDCP1, AMOT, P2RX1, HAS3, CX3CL1, ARHGEF12, ALDH1B1, VASP, GHRL, PLCB3, TERC, PDIA5, CD28, KAT2B, AMH, GREB1, ABCB6,
HAS2, BRD2, HAVCR2, RIPK1, BCL10, IGFBP3, ABCC6, PKD1, GLG1, ADGRE2, SLC22A16, PPARGC1A, ADIPOQ, ALOX12, CPEB1, STMN1, MTREX, CLASP1, ARVCF, SPARC, MTHFR, NRF1, FOXO3, TLR9, RPS12,
SLC26A4, USP7, IL5, FADD, EPO, MIR29B2, EGR2, TLR3, CASP1, SLC6A4, WNT1, BCR, NAP1L1, ARFGEF2, CLEC9A, HIF1A, TFF1, GLRA1, ATF2, CD14, GABARAPL2, CCN1, PITX2, APBA1, SRSF1,
HOXA9, DNMT3A, PTGER3, BECN1, SOD1, APOC1, CTH, NR0B1, SMAD1, NOX4, NTRK2, PER1, SUMF1, CHEK1, TLE1, HGF, FUBP1, MIR21, IL6R, PDCD6IP, SUMO2, ITGA5, ATXN3, PTGS1, LIMK1,
SPI1, RPS6KB2, HLA-A, PLK1, ATP1A1, LHCGR, PLCG1, TNFAIP6, DIP2B, F2RL3, AR, HNRNPDL, IRAK1, MID1, NR1I3, ORMDL2, CCNH, OPA1, C1D, AOC3, PCK1, RNASE1, CCKBR, TNFSF13, OMA1,
TGFB2, TFPI, MED22, DIP2A, VEGFA, MECOM, CDX2, IL12B, MIR378A, ABCG1, VAPB, CUX1, AKR1B10, CXCL3, GNRHR, LAYN, TSLP, CIAPIN1, TRA, ITGA2, CBFA2T3, COMT, PTEN, ABCC4, NUP98,
BAX, ELF3, SMN1, BCL2L11, TACR3, PLAU, EZR, FLT3, MAP3K10, CLOCK, ERCC1, DCN, ATP7B, SERPINI1, CDKN2B, MSH2, CLTC, SELE, MAP2K1, ACE2, MAP3K4, ADM, SPP1, JAK1, GET3,
TLR8, NOS2, HDAC4, CDKL5, MMP13, CDKN1A, ROR1, PPP1R1B, GBF1, CXCL1, BIRC2, SRPK1, EDNRB, PIGR, PARD6A, EWSR1, CNKSR2, RHOJ, TOB2, STUB1, CD38, CACNA1C, ADRA1A, HSD11B1, CEBPB,
KSR2, NONO, ZNF606, ALOX15, MET, TENT4B, POU2AF1, ARL11, APOE, SERPINE1, GMFG, S1PR2, TBXA2R, EIF4B, CRHR1, RAPGEF3, CD46, SRC, GP1BB, TGFB3, MID2, RFTN1, HDAC1, TRAF3, NFIB,
ITGB7, TREM2, XPO1, ESRRA, S1PR3, ITGAL, TYK2, PRMT1, CAMLG, CNR2, TGFBI, PDIA3, FBXW7, PAN3, MIF, GBP1, EFEMP1, EGFR, SLC39A14, CERT1, FBXO31, S1PR1, HOPX, GRB2, PRKDC,
IGH, FMR1, ORAI1, TRPV4, FGA, FSTL1, NUAK1, PARL, C3, PRMT2, EPHA2, PRKAB1, TIMP1, SLC40A1, HIC1, TLR2, TRPM2, EDNRA, TRAF3IP2, PTPRA, LTB4R, ACKR3, PRKAA2, ESYT2, MAD2L2,
TPH1, MBP, REN, DAPK1, ECE1, MUC5AC, USH1C, CALM1, TARBP2, EIF3M, IGF1R, HTN3, TSG101, PDCD4, IL6, ASGR1, CSNK2B, LCAT, DEAF1, MALT1, ADIPOR2, MECP2, FLNA, HCN4, DAXX,
EPHX2, IL22, ARMS2, MNAT1, FCGR2B, CDH1, F2RL2, PTPN6, ARHGEF11, KLRK1, CRK, CLEC11A, AP4M1, CD44, PRKCD, BCL2L1, ADRB2, ANKRD28, ZNF649, ABCC1, NOTCH1, DNAH1, GDNF, ZNF335, GNAO1,
SNCG, NAMPT, PHF1, CD19, IRF2, CD3D, UGCG, CCL22, GTF2I, CFTR, HLTF, VCAM1, S100A11, FANCG, RHO, ARHGAP32, LPAR1, SUN2, PRKACA, DICER1, AFF4, SLC26A6, DHFR, F2R, SMAD4,
F2RL1, PRKCZ, IL4, NPC1L1, APOA2, BDNF, CCL5, SSB, F10, AJAP1, TRAF1, ORMDL1, NR1H2, PTGER4, TNPO3, GAL, S100A7, AP2M1, IL32, SLC1A4, LTBR, AKT1, ADORA2B, NPPB, CTCFL,
RHOA, CHRNB2, EGLN1, MAT2A, OXT, C3AR1, NR1H4, CD209, HLA-DPB1, ATOX1, STX6, NGFR, CHRM2, CCR6, MED29, BCAP31, RAP1A, NPFFR2, NGF, BSG, S100A1, CABP1, GOLGA2, CD40, COMP,
LMAN1, KLRD1, DUSP9, LRP4, ADORA1, SLC22A6, TXNIP, RARRES2, CHRNA3, FN1, ITGA4, SNX4, SGK1, CCL3, FGFR2, ADRB3, MAP3K14, MIEF1, KLK1, CLASP2, TH, MED1, PLD2, SCARB1, RET,
SP1, TXN, ASCL2, GAB1, CHRNA4, HTR2A, MIR503, AGER, CYSLTR2, DDIT3, CXCR2, CD1E, FFAR2, DEFB4A, ARFGEF1, MYCN, CCNT1, ROCK1, CTF1, FGF21, CRLF2, TGFB1, RGS19, AXL, CXCL16,
HLA-G, BEX3, SLC22A1, CDKN1B, CDKN2A, CD74, PLA2G2A, APOA1, FOXM1, COL18A1, ADAMTS4, TSNAX, ERP44, C1S, BRCA1, MIR16-1, SDC2, GABBR1, CTNND1, HDAC7, ABL1, TNFRSF25, ERBB3, VTN, NTRK1,
ACVR1B, TFAP4, CADM1, APP, FERMT1, SOST, OSBPL5, PTH, ATF3, PLG, MUC2, KHSRP, MC1R, TNF, IL17A, OSBPL7, INCENP, CRP, PRKG1, USF1, C5AR1, DHX36, CD83, BCL11A, FYN,
RGCC, LGALS1, PPP1CC, BRAF, PCBP2, CCN2, HDAC3, FCGR3B, ICAM1, ERCC4, CLCN3, POU5F1, PTPRC, RIPK2, VIP, SELL, HMOX1, ITPR3, HRAS, NUP153, FOXC2, IL9R, REG3A, APOH, MUC1,
NAIP, AVP, OASL, CD244, TM4SF5, RAF1, PSEN1, TYRP1, S100A4, PLAUR, JAK2, PPP1R12A, ARRB2, FXN, CXCR1, RUNX1, PIK3C3, PRKN, HTR5A, FCGR2A, NCK1, TLR5, CDK1, PIK3CA, SERPINB4,
NR3C1, IL17F, FFAR3, PRKCB, ZNF540, IL1B, NECTIN1, GPER1, HPGD, FZD1, GJB2, NRAS, SLC29A2, BMI1, SLC9A1, CDON, PRKCE, PRKCA, SNAI1, CXCL8, AGTR2, ZBTB1, APOA5, RPL7A, LAG3,
NLRP1, MC4R, GOSR1, PARD3, BNIP3, CXADR, TP73, HR, HSPA5, SLC19A3, KDR, MAPKAPK2, RPS6, PRNP, F5, TGFBR1, ADAR, TWIST1, FGF7, LEPR, GNRH2, ESYT1, SIK3, MIR29B1, SLC29A1,
CST3, FASLG, ERCC2, CENPH, GAS5, MCM7, FAS, RTN3, MPO, CDH5, NRG1, STAT2, KRT35, TACC2, TRD, APLN, MAPK7, CDK2, MAP2K2, PRDX6, CHRM1, PAK2, THBS1, TNFSF11, CNOT9,
RAC1, PCNA, CTCF, STAB2, RAB38, RALB, NCKIPSD, RACK1, FCGR3A, OSM, RPS6KA5, IFNB1, MYO7A, GNAQ, CHRNA7, CYP2A13, CYP1B1, NOD1, KIR3DL1, NKX3-1, MCM5, APBB1IP, VTI1B, MASP1, DRD2,
CRNDE, CHRM3, MAPK8, SLC22A5, FOXP2, IL2RA, TP53, AKAP12, F13A1, NUCB2, HMMR, HBG1, SLC19A2, CYP2C9, SLAMF7, GAB3, RBP1, NAPA, MICA, INSR, TOLLIP, PAK1, LRP5, LAMA5, AHR,
PAX8, EEF1A2, SOCS3, TJP1, LYN, CENPE, CRHR2, EDN1, ARFGAP1, HSPB8, NLRP2, ETS1, MIR337, CTNNB1, MIR15A, LRP1, LEPQTL1, LRFN4, ROCK2, P2RY2, PRMT5, STOM, YWHAQ, WEE1, PACS2,
PTGS2, TGOLN2, IFNG, TACR1, ESYT3, WNK1, SLC7A8, SLC2A1, ITM2B, AGTR1, LAMA3, LMNA, AGT, SCN9A, GIP, DDIT4, OXSR1, NR3C2, CEACAM5, NRGN, ADAM17, ADIPOR1, CFH, OPRM1, SNCA,
MAPK11, HNF1B, MMP9, ABCB1, MAPK1, EGR1, IL13, LAMA4, CCL20, PEX5, SHOC2, VAMP8, FCGRT, CXCR6, GGA1, ELP2, GP1BA, STAT5B, KLRC1, GH1, BLMH, APAF1, GZMB, ERN1, NPHS2,
MAPRE1, TNFRSF11B, ALOX5, WT1, JUP, HDAC8, LIN28A, WWTR1, SYK, MIRLET7A2, BIRC5, SHH, CASP9, ACTA2, GJA1, GNLY, BRD4, KCNH2, PCSK9, SLC6A3, PTK2B, ORMDL3, LEP, MDM2, DNMT1,
AREG, CGA, GUCY2C, SIRT1, BCL2, ABCG2, PDE4A, NFATC2, LGR4, OAS3, TRPC1, ADAMTS13, A2M, ZNF57, ING2, BACE1, STAT3, UXT, HSPA1A, UBE2I, TIMP3, CTSZ, STAT6, TICAM2, GABPA,
LBH, PPFIBP1, GABRA1, HBEGF, CACNA1D, TREML1, TAC1, CNOT6, TPPP, CX3CR1, HCAR2, SOCS1, IFNL2, CDCA5, GPR55, MARK2, ESR2, CXCL2, CREB1, MAVS, TNPO1, MAPK14, MYOD1, EGF, ABCA1,
TIAM1, ETS2, IRAK4, VDR, ABI1, CASP7, EN2, ITGA1, NFKB1, BAG1, TNFSF14, ADRA1D, RIGI, SIGLEC10, RNMT, ENPP2, S100B, CST7, MAGI3, CD40LG, ATP2B1, NCOA6, BANF1, PROS1, TNFSF10
